# GO0016023 cytoplasmic membrane bounded vesicle

Organism: Mus musculus
Source: miEAA, miRWalk GO mature

microRNAs (32):
- mmu-let-7b-5p
- mmu-miR-122-5p
- mmu-miR-362-5p
- mmu-miR-30e-5p
- mmu-miR-150-5p
- mmu-miR-21a-5p
- mmu-miR-7b-5p
- mmu-miR-223-3p
- mmu-miR-297a-5p
- mmu-miR-19b-3p
- mmu-miR-381-3p
- mmu-miR-15a-5p
- mmu-miR-149-5p
- mmu-let-7d-5p
- mmu-miR-24-3p
- mmu-miR-758-3p
- mmu-miR-136-5p
- mmu-miR-324-3p
- mmu-miR-9-5p
- mmu-miR-425-5p
- mmu-miR-495-3p
- mmu-miR-124-3p
- mmu-miR-206-3p
- mmu-miR-541-5p
- mmu-miR-340-5p
- mmu-miR-301b-3p
- mmu-miR-26a-5p
- mmu-miR-30d-5p
- mmu-miR-34b-5p
- mmu-miR-17-5p
- mmu-miR-181a-5p
- mmu-miR-30a-5p
